Gene list: early endosome (GO:0005769)
Species: Caenorhabditis elegans
Database: WormEnrichr library Coexpression Predicted GO Cellular Component 2018
Set type: genes predicted for the term from their co-expression with genes already linked to it

Genes (97):
vab-1 sumv-1 meg-1 deps-1 let-92 trpp-9 sup-17 vps-32.1 nhl-2 unc-40 mre-11 wago-1 cit-1.1 mex-6 C16A3.2 gla-3 lst-4 uba-1 supr-1 hxk-1 dgtr-1 him-8 zipt-11 atx-3 rad-54.L
meg-4 hop-1 cam-1 apr-1 zyg-11 vps-35 nfx-1 clk-2 pos-1 cyld-1 daf-19 mes-1 nish-1 mrp-4 hmp-2 C33A11.2 cdc-48.1 glp-1 ptc-1 abi-1 puf-5 dab-1 fsn-1 npp-9 meg-2
ima-1 F26F2.7 ima-2 srgp-1 wdr-5.3 mex-1 ccz-1 pie-1 sel-5 eif-2A gon-4 spn-4 lat-1 ZK524.4 ret-1 scrm-1 cgh-1 skn-1 cyb-2.1 pis-1 usip-1 zer-1 vps-39 num-1 bath-44
usp28 lag-1 imp-3 mex-5 unc-26 gei-17 orc-1 zfp-1 efa-6 xpo-3 cyb-2.2 fzr-1 gld-3 gon-14 vps-16 edc-3 oma-2 acl-11 tbp-1 ehbp-1 dvc-1 wee-1.3
